# aplasia/hypoplasia of the fovea

Organism: Homo sapiens
Source: Harmonizome dataset HPO Gene-Disease Associations
Set type: phenotype
Association: gene-phenotype associations by mapping disease genes to disease phenotypes
Measurement: association by data aggregation

Congenital absence or underdevelopment of the fovea centralis. (Human Phenotype Ontology, HP_0008060)

Genes (9):
- CACNA1F (calcium voltage-gated channel subunit alpha1 F)
- ELP4 (elongator acetyltransferase complex subunit 4)
- GDF3 (growth differentiation factor 3)
- GDF6 (growth differentiation factor 6)
- MITF (melanocyte inducing transcription factor)
- OCA2 (OCA2 melanosomal transmembrane protein)
- PAX6 (paired box 6)
- SLC38A8 (solute carrier family 38 member 8)
- TYR (tyrosinase)

Link: http://compbio.charite.de/hpoweb/showterm?id=HP:0008060
